# IKZF5 (IKAROS family zinc finger 5) (part 3 of 4)

Organism: Homo sapiens
Source: GTRD 20.06
Method: at least one ChIP-seq meta-cluster of the factor in the promoter, -1000 to +100 bp from the transcription start site

Bound genes, continued:
ITGAL, ITGAV, ITGB1, ITGB1-DT, ITGB1BP1, ITGB2, ITGB3BP, ITGB5, ITIH1, ITIH3, ITK, ITLN2, ITM2C, ITPK1, ITPR1, ITPR1-DT, ITPRIPL2, ITSN1, IVD, JADE1, JAG1, JAGN1, JAK1, JAK3, JAML,
JKAMP, JMJD1C, JMJD4, JMJD6, JMJD7, JMJD7-PLA2G4B, JOSD1, JOSD2, JPT1, JPX, JRK, JRKL, JUNB, JUND, JUP, KALRN, KANK2, KANSL1, KANSL1-AS1, KANSL1L, KANSL3, KAT14, KAT6A, KAT8, KATNA1,
KATNAL1, KATNBL1, KATNIP, KAZALD1, KBTBD11-OT1, KBTBD2, KBTBD4, KBTBD6, KBTBD6-DT, KBTBD7, KBTBD8, KCNAB2, KCNB1, KCNG3, KCNH1, KCNH6, KCNIP1-AS1, KCNIP2, KCNIP2-AS1, KCNJ10, KCNJ11, KCNJ2, KCNJ2-AS1, KCNK12, KCNQ2,
KCNS2, KCTD11, KCTD14, KCTD16, KCTD18, KCTD2, KCTD20, KCTD21-AS1, KCTD3, KCTD5, KCTD6, KCTD7, KCTD9, KDELR2, KDF1, KDM1A, KDM2A, KDM2B, KDM3A, KDM3B, KDM4A, KDM4B, KDM4D, KDM5B, KDM5C,
KDM5D, KDM8, KDSR, KEAP1, KHDC4, KHK, KHNYN, KHSRP, KIAA0232, KIAA0319, KIAA0513, KIAA0586, KIAA0825, KIAA0930, KIAA1143, KIAA1217, KIAA1586, KIAA1671, KIAA1958, KIAA2013, KICS2, KIDINS220, KIF11, KIF14, KIF15,
KIF16B, KIF18A, KIF18B, KIF1C, KIF20B, KIF22, KIF25, KIF2A, KIF2C, KIF3B, KIF9, KIFAP3, KIFC1, KIFC3, KIRREL3, KLC1, KLC2, KLC4, KLF10, KLF11, KLF16, KLF3, KLF5, KLF6, KLHDC10,
KLHDC2, KLHDC4, KLHDC7A, KLHDC8B, KLHL17, KLHL18, KLHL2, KLHL20, KLHL25, KLHL27, KLHL28, KLHL36, KLHL42, KLHL9, KLLN, KLRG1, KMT2B, KMT2C, KMT2D, KMT2E, KMT5A, KMT5B, KNG1, KNL1, KNOP1,
KNSTRN, KNTC1, KPNA1, KPNA3, KPNA5, KPNA7, KPNB1, KPNB1-DT, KRABD2, KRABD5, KRAS, KRI1, KRIT1, KRR1, KRT18, KRT8, KSR1, KXD1, KYAT1, KYNU, L2HGDH, L3HYPDH, L3MBTL1, L3MBTL3, LACC1,
LACTB2, LACTB2-AS1, LAMB2, LAMC1, LAMP1, LAMP2, LAMTOR2, LAMTOR4, LAMTOR5, LAMTOR5-AS1, LANCL1, LAP3, LAPTM4B, LARGE1, LARP1, LARP4, LARS1, LARS2, LAS1L, LASP1, LATS1, LATS2, LBHD1, LBR, LCA5L,
LCDR, LCK, LCMT1, LCMT1-AS1, LCMT2, LCORL, LDAF1, LDAH, LDB1, LDHA, LDHD, LDLR, LEF1, LEF1-AS1, LEMD2, LENG9, LEO1, LEPR, LEPROT, LETM1, LETMD1, LGALS2, LGALS3BP, LGALS8, LGALS8-AS1,
LGR4, LGR5, LHB, LHFPL4, LHFPL5, LHPP, LHX3, LIAS, LIG1, LIG3, LIG4, LIMA1, LIMCH1, LIMD1, LIME1, LIMK1, LIMS1, LIN28B, LIN28B-AS1, LIN54, LIN7C, LINC00216, LINC00240, LINC00327, LINC00339,
LINC00467, LINC00485, LINC00652, LINC00662, LINC00667, LINC00680, LINC00853, LINC00857, LINC00863, LINC00869, LINC00881, LINC00886, LINC00937, LINC00957, LINC01003, LINC01012, LINC01022, LINC01038, LINC01091, LINC01101, LINC01124, LINC01126, LINC01128, LINC01140, LINC01145,
LINC01191, LINC01270, LINC01271, LINC01275, LINC01276, LINC01278, LINC01285, LINC01315, LINC01322, LINC01399, LINC01409, LINC01426, LINC01431, LINC01484, LINC01511, LINC01547, LINC01549, LINC01558, LINC01586, LINC01600, LINC01607, LINC01623, LINC01635, LINC01767, LINC01770,
LINC01775, LINC01778, LINC01780, LINC01820, LINC01829, LINC01843, LINC01844, LINC01864, LINC01909, LINC01962, LINC01970, LINC02008, LINC02015, LINC02028, LINC02166, LINC02175, LINC02193, LINC02210, LINC02210-CRHR1, LINC02226, LINC02259, LINC02323, LINC02324, LINC02352, LINC02363,
LINC02366, LINC02453, LINC02458, LINC02482, LINC02532, LINC02541, LINC02569, LINC02579, LINC02593, LINC02615, LINC02684, LINC02716, LINC02722, LINC02733, LINC02762, LINC02800, LINC02851, LINC02944, LINC02950, LINC02987, LINC03009, LINC03064, LINC03065, LINC03100, LINC03146,
LINC03235, LIPT1, LITATS1, LLGL2, LLPH, LLPH-DT, LMAN2, LMAN2L, LMBR1, LMBRD1, LMBRD2, LMCD1, LMF2, LMLN, LMNA, LMNB1, LMNB1-DT, LMNB2, LMNTD2, LMO4, LMO7, LMTK2, LNC-LBCS, LNCATV, LNCTAM34A,
LNP1, LNPEP, LNX2, LOC100128362, LOC100130612, LOC100287808, LOC100288637, LOC100419318, LOC100422188, LOC100422399, LOC100505985, LOC100507053, LOC100507250, LOC100652758, LOC100652967, LOC100996437, LOC100996660, LOC101927259, LOC101927344, LOC101927572, LOC101927608, LOC101927993, LOC101928565, LOC101928796, LOC101929408,
LOC101929566, LOC101929698, LOC102723305, LOC102723324, LOC102723834, LOC102724159, LOC105274304, LOC105369147, LOC105369167, LOC105369187, LOC105369728, LOC105370103, LOC105370532, LOC105371083, LOC105371240, LOC105372165, LOC105372295, LOC105372480, LOC105372705, LOC105376944, LOC105377261, LOC105377329, LOC107984010, LOC107984643, LOC107984851,
LOC107986277, LOC124900217, LOC124900275, LOC124900322, LOC124900339, LOC124900399, LOC124900430, LOC124900476, LOC124900516, LOC124901355, LOC124902280, LOC124902453, LOC124902769, LOC124902923, LOC124903031, LOC124903567, LOC124903629, LOC124904048, LOC124904072, LOC124904154, LOC124904242, LOC124904613, LOC124904686, LOC124904695, LOC124904795,
LOC124904890, LOC124904917, LOC124905119, LOC124905134, LOC124906194, LOC124906712, LOC124909425, LOC127814295, LOC284788, LOC388282, LOC613206, LOH12CR2, LONP1, LONP2, LONRF1, LONRF3, LOX, LOXL4, LPAR6, LPCAT1, LPCAT2, LPCAT3, LPCAT4, LPGAT1, LPGAT1-AS1,
LPIN2, LPIN3, LPP, LPP-AS2, LRAT, LRATD1, LRATD2, LRG1, LRGUK, LRIF1, LRIG3, LRIG3-DT, LRMDA, LRP1-AS, LRP10, LRP12, LRP3, LRP4-AS1, LRP5, LRP6, LRPPRC, LRR1, LRRC1, LRRC14, LRRC2,
LRRC20, LRRC27, LRRC28, LRRC3-DT, LRRC37A3, LRRC37A5P, LRRC37B, LRRC40, LRRC42, LRRC46, LRRC47, LRRC4C, LRRC57, LRRC59, LRRC61, LRRC71, LRRC75A, LRRC75B, LRRC8A, LRRC8D, LRRC8E, LRRCC1, LRRD1, LRRFIP1, LRRFIP2,
LRRIQ3, LRSAM1, LRWD1, LSAMP, LSG1, LSM1, LSM11, LSM14A, LSM14B, LSM2, LSM4, LSM5, LSM6, LSM7, LSM8, LSR, LSS, LTAP1, LTB4R2, LTBP1, LTBP3, LTN1, LTO1, LTV1, LUC7L,
LUC7L2, LUC7L3, LUCAT1, LURAP1L, LY6G5C, LY6S-AS1, LYAR, LYL1, LYPD3, LYPD5, LYPLA2, LYSMD1, LYSMD3, LYZ, LZIC, LZTR1, LZTS2, LZTS3, M6PR, MAB21L3, MACF1, MACIR, MACROD1, MACROH2A1, MACROH2A2,
MAD1L1, MAD2L1BP, MAD2L2, MADCAM1, MAEA, MAF, MAF1, MAFA, MAFF, MAFK, MAFTRR, MAGEF1, MAGI1-IT1, MAGI2, MAGI2-AS3, MAGI3, MAGIX, MAGOH, MAGOH-DT, MAGOHB, MAHAC, MAIP1, MAK, MAK16, MALAT1,
MALSU1, MAML1, MAML2, MAML3, MAN2A1, MAN2A2, MAN2B2, MAN2C1, MANEA-DT, MANEAL, MANSC1, MAOA, MAOB, MAP1A, MAP1LC3B, MAP1S, MAP2K1, MAP2K2, MAP2K3, MAP2K4, MAP2K6, MAP2K7, MAP3K10, MAP3K11, MAP3K13,
MAP3K14, MAP3K2, MAP3K2-DT, MAP3K3, MAP3K6, MAP3K8, MAP4, MAP4K2, MAP4K3, MAP4K3-DT, MAP7D1, MAPDA, MAPK1, MAPK11, MAPK12, MAPK13, MAPK14, MAPK1IP1L, MAPK3, MAPK6, MAPK6-DT, MAPK7, MAPK8, MAPK8IP1, MAPK8IP2,
MAPK8IP3, MAPKAP1, MAPKAPK3, MAPKAPK5, MAPKAPK5-AS1, MAPKBP1, MAPRE2, MAPRE3, MARCHF10, MARCHF2, MARCHF3, MARCHF4, MARCHF5, MARCHF6, MARCHF6-DT, MARCHF8, MARCHF9, MARCKS, MARCKSL1, MARK2, MARK3, MARK4, MARS1, MARS2, MASP1,
MASP2, MAST2, MAST4, MASTL, MAT1A, MAT2A, MAT2B, MATCAP1, MATCAP2, MATN1, MATN1-AS1, MATR3, MAU2, MAZ, MB21D2, MBD1, MBD2, MBD3L1, MBD5, MBD6, MBIP, MBLAC2, MBNL1, MBNL2, MBNL3,
MBOAT7, MBP, MBTD1, MBTPS2, MC3R, MC5R, MCAM, MCAT, MCCC1, MCEE, MCF2L, MCL1, MCM10, MCM2, MCM3AP, MCM3AP-AS1, MCM6, MCM7, MCM8, MCM8-AS1, MCMBP, MCPH1, MCPH1-DT, MCRIP2, MCTS2,
MCU, MCUR1, MDC1, MDH1B, MDH2, MDK, MDM2, MDM4, MDN1, MDP1, MEAK7, MECR, MED1, MED10, MED15, MED15P9, MED18, MED19, MED22, MED23, MED27, MED31, MED4, MED7, MED8,
MED9, MEF2A, MEF2D, MEGF8, MEIS1, MEIS2, MELK, MEMO1, MEN1, MEPCE, MEST, MET, METAP1, METAP1D, METAP2, Metazoa_SRP, METTL1, METTL14, METTL14-DT, METTL15, METTL16, METTL18, METTL21A, METTL22, METTL23,
METTL25, METTL25B, METTL2A, METTL2B, METTL3, METTL4, METTL5, METTL6, METTL8, METTL9, MEX3C, MEX3D, MFAP1, MFAP3, MFF, MFF-DT, MFGE8, MFN1, MFN2, MFNG, MFSD1, MFSD11, MFSD12, MFSD6, MFSD8,
MGA, MGAT1, MGAT4A, MGAT4B, MGAT5, MGRN1, MGST1, MGST3, MHENCR, MIA2, MIA3, MIB1, MIB2, MICA, MICALL2, MICB, MICOS10, MICOS10-DT, MICU1, MICU2, MICU3, MIDEAS, MIDEAS-AS1, MIDN, MIEF1,
MIEN1, MIER2, MIER3, MIF4GD, MIF4GD-DT, MIMS1, MIMS2, MIMT1, MINCR, MINDY1, MINDY2, MINDY2-DT, MINDY3, MINK1, MINPP1, MIPEP, MIPEPP3, MIR100HG, MIR1302-3, MIR132, MIR145, MIR153-1, MIR1538, MIR181A2HG, MIR191,
MIR1915, MIR1915HG, MIR194-2HG, MIR2113HG, MIR300, MIR3124, MIR3131, MIR3142HG, MIR3180-4, MIR3180-5, MIR3188, MIR3189, MIR3190, MIR3193, MIR34AHG, MIR3613, MIR3649, MIR3659, MIR3663, MIR375, MIR3912, MIR3913-1, MIR3926-2, MIR3928, MIR4258,
MIR4437, MIR4449, MIR4453HG, MIR4458HG, MIR4479, MIR4500HG, MIR4512, MIR4519, MIR4521, MIR4525, MIR4530, MIR4638, MIR4664, MIR4665, MIR4672, MIR4674, MIR4716, MIR4727, MIR4733, MIR4734, MIR5091, MIR5093, MIR5197, MIR5588, MIR5591,
MIR5696, MIR5707, MIR5708, MIR574, MIR584, MIR638, MIR6771, MIR6781, MIR6809, MIR6853, MIR7-3, MIR7-3HG, MIR759, MIR762HG, MIR7973-1, MIR7977, MIR9-3HG, MIR924HG, MIR933, MIRLET7I, MIRLET7IHG, MIS12, MIS18BP1, MISFA, MISP3,
MITD1, MIX23, MKKS, MKLN1, MKNK1, MKRN1, MKRN2, MKRN3, MLEC, MLF2, MLH1, MLH3, MLLT1, MLLT10, MLPH, MLST8, MLX, MLYCD, MMADHC, MMADHC-DT, MMD, MMP15, MMP17, MMS19, MMS22L,
MMUT, MNAT1, MND1, MNT, MOB1A, MOB1B, MOB4, MOCS1, MOCS2, MOCS2-DT, MOGAT1, MOGAT3, MOK, MON1A, MORC3, MORC4, MORF4L2, MORN1, MORN5, MOSPD2, MPC2, MPG, MPHOSPH10, MPHOSPH6, MPHOSPH8,
MPHOSPH9, MPI, MPIG6B, MPLKIP, MPND, MPPE1, MPST, MPZL3, MRE11, MRFAP1, MRFAP1L2, MRGBP, MRM1, MRM2, MRM3, MRNIP, MRNIP-DT, MRO, MROCKI, MRPL1, MRPL10, MRPL11, MRPL12, MRPL13, MRPL14,
MRPL16, MRPL17, MRPL18, MRPL2, MRPL20, MRPL21, MRPL22, MRPL24, MRPL27, MRPL28, MRPL3, MRPL30, MRPL35, MRPL37, MRPL38, MRPL39, MRPL4, MRPL40, MRPL43, MRPL44, MRPL45, MRPL46, MRPL47, MRPL48, MRPL49,
MRPL50, MRPL51, MRPL52, MRPL53, MRPL54, MRPL55, MRPL58, MRPL9, MRPS10, MRPS14, MRPS15, MRPS17, MRPS18C, MRPS2, MRPS21, MRPS23, MRPS24, MRPS27, MRPS28, MRPS31, MRPS31P5, MRPS33, MRPS34, MRPS6, MRPS7,
MRPS9, MRRF, MRTO4, MSANTD2, MSANTD2-AS1, MSH3, MSH5, MSH5-SAPCD1, MSI2, MSL1, MSL2, MSMO1, MSMP, MSRB2, MST1, MST1L, MSTO1, MSX1, MT1E, MT1F, MT2A, MTA1, MTA2, MTAP, MTARC2,
MTBP, MTCH1, MTCL2, MTCO3P12, MTCO3P47, MTDH, MTERF1, MTERF2, MTERF3, MTERF4, MTF2, MTFMT, MTG1, MTG2, MTHFD1, MTHFD1L, MTHFD2L, MTHFR, MTHFS, MTHFSD, MTIF2, MTLN, MTM1, MTMR10, MTMR12,
MTMR14, MTMR2, MTMR4, MTMR9, MTNAP1, MTO1, MTOR, MTPN, MTRF1, MTRF1L, MTRFR, MTSS1, MTSS2, MTTP, MTUS1, MTUS1-DT, MTX2, MTX3, MUC1, MUS81, MUTYH, MVB12A, MXD1, MXD4, MXI1,
MYADM, MYBL2, MYBPC2, MYCBP2, MYCBP2-AS1, MYCL, MYG1, MYL11, MYL12-AS1, MYL12A, MYL12B, MYL6, MYL6B, MYL6B-AS1, MYLIP, MYLK, MYNN, MYO10, MYO15B, MYO18A, MYO19, MYO1A, MYO1B, MYO1C, MYO1E,
MYO3B-AS1, MYO5C, MYO6, MYO7A, MYO9B, MYOM1, MYOM3, MYORG, MYSM1, MZT1, MZT2A, MZT2B, N4BP1, N4BP2L1, N4BP2L2, NAA20, NAA38, NAA50, NAA60, NAAA, NAB1, NAB2, NABP1, NABP2, NACA,
NADK2, NAE1, NAGA, NAGK, NAGLU, NAGPA, NAIF1, NALT1, NAMPT, NAMPT-AS1, NANOS2, NANP, NANS, NAP1L1, NAPA, NAPG, NARF, NARF-AS2, NARS1, NAT1, NAT10, NAT8, NAT9, NAXD, NBAS,
NBEAL1, NBN, NBPF1, NBPF11, NBPF15, NBPF19, NBPF25P, NBPF3, NBPF9, NBR1, NBR2, NCAPD2, NCAPD3, NCAPG2, NCAPH2, NCBP1, NCBP3, NCEH1, NCK1, NCK1-DT, NCKAP1, NCKAP5, NCKAP5L, NCOA1, NCOA2,
NCOA3, NCOA4, NCOA5, NCOA6, NCOA7, NCOR1, NCOR2, NCR3LG1, NCSTN, NDC1, NDC80, NDFIP1, NDOR1, NDRG2, NDRG3, NDST1, NDST2, NDUFA11, NDUFA12, NDUFA13, NDUFA5, NDUFA6, NDUFA6-DT, NDUFA7, NDUFA9,
NDUFAF1, NDUFAF3, NDUFAF4, NDUFAF5, NDUFAF6, NDUFAF7, NDUFB10, NDUFB2, NDUFB2-AS1, NDUFB3, NDUFB5, NDUFB6, NDUFB7, NDUFB9, NDUFC1, NDUFC2, NDUFC2-KCTD14, NDUFS1, NDUFS3, NDUFS4, NDUFS5, NDUFS7, NDUFV1, NDUFV1-DT, NDUFV2,
NEAT1, NECAP1, NECAP2, NECTIN2, NECTIN3, NEDD1, NEDD4, NEDD4L, NEDD9, NEIL2, NEIL3, NEK1, NEK10, NEK2, NEK2-DT, NEK3, NEK4, NEK6, NEK7, NEK8, NEK9, NELFA, NELFB, NELFCD, NEMF,
NEMP1, NEMP2, NEMP2-DT, NEO1, NES, NET1, NETO2, NEU1, NEU3, NEU4, NEURL2, NEURL3, NEUROD4, NEXN, NF1, NFAT5, NFATC2IP, NFATC3, NFE2L1, NFE2L1-DT, NFE2L2, NFIA, NFIA-AS1, NFIB, NFIC,
NFKB1, NFKB2, NFKBIA, NFKBIB, NFKBID, NFKBIL1, NFKBIZ, NFRKB, NFS1, NFU1, NFYA, NFYB, NFYC, NGEF, NGLY1, NGRN, NHERF1, NHERF2, NHLRC1, NHLRC3, NHSL1, NHSL3, NIBAN2, NIBAN3, NID1,
NIF3L1, NIFK-AS1, NIM1K, NIN, NIP7, NIPA1, NIPAL3, NIPSNAP2, NISCH, NIT1, NIT2, NKAIN1, NKAIN4, NKAP, NKAPP1, NKD1, NKIRAS1, NKIRAS2, NKPD1, NKTR, NKX2-1, NLE1, NLK, NLN, NLRC4,
NMBR, NMD3, NME1, NME1-NME2, NME2, NME4, NME6, NME9, NMNAT1, NMRAL1, NMRK1, NMT1, NNT, NOA1, NOAZFP, NOC2L, NOC3L, NOC4L, NOL10, NOL12, NOL4L, NOL6, NOL7, NOL8, NOL9,
NOLC1, NOMO1, NOMO2, NOMO3, NOP10, NOP14, NOP16, NOP2, NOP56, NOP9, NOPCHAP1, NOS3, NOSIP, NOTCH1, NOTCH2P1, NOTUM, NOXA1, NPAS1, NPB, NPC1, NPC1L1, NPDC1, NPHP1, NPHP4, NPIPB2,
NPL, NPLOC4, NPM1, NPPA-AS1, NPPB, NPR1, NPRL2, NPTN, NPW, NQO1, NQO1-DT, NQO2, NQO2-AS1, NR0B2, NR1D2, NR1H2, NR1H3, NR1I3, NR2C1, NR2C2, NR2F1, NR2F1-AS1, NR2F2, NR2F6, NR3C1,
NR4A1, NR4A2, NRARP, NRAS, NRAV, NRBP1, NRDC, NRDE2, NRIP1, NRM, NRN1L, NRP1, NRSN2, NSA2, NSD3, NSFL1C, NSG2, NSL1, NSMCE1, NSMCE1-DT, NSMCE2, NSMCE3, NSMCE4A, NSMF, NSRP1,
NSUN4, NSUN5, NSUN6, NT5C2, NT5DC1, NT5DC2, NT5E, NTAN1, NTN4, NUAK1, NUAK2, NUB1, NUBPL, NUCB2, NUCKS1, NUCLEOLIN, NUDC, NUDCD2, NUDCD3, NUDT1, NUDT13, NUDT16, NUDT16-DT, NUDT16L1, NUDT18,
NUDT3, NUDT7, NUDT8, NUDT9, NUF2, NUFIP2, NUMA1, NUP107, NUP133, NUP153, NUP155, NUP160, NUP188, NUP210, NUP214, NUP35, NUP37, NUP42, NUP43, NUP50, NUP50-DT, NUP54, NUP58, NUP62, NUP85,
NUP93, NUP93-DT, NUPR1, NUS1, NUSAP1, NUTF2, NUTM1, NUTM2A-AS1, NUTM2B-AS1, NXF1, NXN, NXPH1, NXT1, OAF, OARD1, OAT, OAZ3, OBSCN-AS1, OCEL1, OCRL, ODAD4, ODC1, OFD1, OGA, OGDH,
OGDHL, OGFR-AS1, OGT, OIP5, OIP5-AS1, OLA1, OLFM1, OMA1, ONECUT1, OPA1, OPA3, OPLAH, OPN3, OPRM1, OPTN, OR7E14P, ORAI1, ORAI3, ORC1, ORC2, ORC3, ORC4, ORC5, ORC6, ORM1,
ORMDL1, ORMDL3, OSBP2, OSBPL11, OSBPL6, OSBPL7, OSCP1, OSER1, OSER1-DT, OSGEP, OSGEPL1, OSGEPL1-AS1, OSGIN1, OSGIN2, OSMR, OSR2, OST4, OSTF1, OTOP2, OTUB1, OTUB2, OTUD1, OTUD3, OTUD4, OTUD5,
OTUD6B, OTUD6B-AS1, OTUD7B, OTULIN, OTULIN-DT, OVCA2, OVGP1, OXA1L, OXA1L-DT, OXCT1, OXR1, OXSM, OXSR1, P2RX6, P2RY6, P3H2, P3H2-AS1, P3H4, P4HA1, P4HB, PAAF1, PABIR1, PABPC1, PABPC1L, PABPC4,
PABPN1, PACC1, PACRG, PACRG-AS1, PACRGL, PACSIN2, PACSIN3, PAFAH1B1, PAFAH2, PAH, PAICS, PAIP1, PAK2, PAK4, PAK5, PALB2, PALLD, PALM, PALMD, PALS1, PAM16, PAN3, PANK1, PANK3, PANO1,
PANX1, PAOX, PAPSS1, PAQR4, PAQR9, PAQR9-AS1, PARD6A, PARD6B, PARGP1, PARK7, PARL, PARM1, PARN, PARP1, PARP11, PARP12, PARP16, PARP2, PARP3, PARP9, PARPBP, PARS2, PATJ, PATL2, PATZ1,
PAXBP1, PAXBP1-AS1, PAXIP1, PBK, PBRM1, PBX1, PBX3, PBXIP1, PC, PCAT7, PCBD1, PCBD2, PCBP1-AS1, PCBP2, PCCA, PCCB, PCDH9, PCDHB13, PCDHGB4, PCED1A, PCGF1, PCGF2, PCGF3, PCGF5, PCID2,
PCIF1, PCK1, PCLAF, PCM1, PCMTD2, PCNA, PCNP, PCNT, PCNX4, PCNX4-DT, PCP4, PCSK1, PCSK4, PCSK5, PCTP, PCYOX1, PCYT1A, PCYT1B, PCYT2, PDAP1, PDCD10, PDCD11, PDCD2L, PDCD6, PDCD6IP,
PDCD6IPP2, PDCD7, PDCL, PDCL3, PDE11A, PDE4A, PDE4C, PDE4DIP, PDE4DIPP6, PDE5A, PDE6D, PDE7A, PDE8A, PDE9A, PDF, PDGFB, PDGFC, PDGFRA, PDGFRB, PDHA1, PDHX, PDIA5, PDIA6, PDIK1L, PDK1,
PDK3, PDK4, PDLIM1, PDLIM2, PDLIM5, PDLIM7, PDPR, PDPR2P, PDRG1, PDS5A, PDS5B, PDSS1, PDXDC1, PDXDC2P, PDXDC2P-NPIPB14P, PDXK, PDXP, PDXP-DT, PDZD7, PDZD9, PDZK1, PEAK1, PEBP1, PECAM1, PECR,
PEG10, PEG3, PELATON, PELI1, PELI3, PELP1, PELP1-DT, PEMT, PER1, PER2, PET100, PET117, PEX11B, PEX12, PEX14, PEX16, PEX2, PEX3, PEX5, PEX6, PFAS, PFDN2, PFDN4, PFDN5, PFKFB2,
PFKFB3, PFKFB3-AS1, PFKFB4, PFN1, PFN2, PGAM1, PGAM5, PGAP1, PGBD1, PGBD2, PGBD5, PGF, PGGHG, PGGT1B, PGK1, PGLS-DT, PGM2, PGP, PGRMC2, PGS1, PHACTR2, PHACTR4, PHAF1, PHB1, PHB2,
PHC1, PHF1, PHF10, PHF11, PHF13, PHF14, PHF19, PHF20, PHF21A, PHF23, PHF3, PHF7, PHF8, PHGDH, PHIP, PHKA2, PHKB, PHKG2, PHLDB1, PHLDB2, PHLPP2, PHTF2, PHYH, PHYHD1, PHYKPL,
PI4KA, PIAS3, PIAS4, PICALM, PIDD1, PIERCE1, PIERCE2, PIEZO1, PIEZO2, PIF1, PIGB, PIGBOS1, PIGF, PIGG, PIGH, PIGK, PIGL, PIGM, PIGO, PIGO-AS1, PIGP, PIGQ, PIGS, PIGT, PIGU,
PIGV, PIGW, PIGX, PIGZ, PIH1D1, PIK3C3, PIK3IP1, PIK3R1, PIK3R3, PIK3R4, PIKFYVE, PIM1, PIM3, PIMREG, PINK1, PINX1, PIP4K2B, PIP4P2, PIP5K1C, PIPOX, PISD, PITHD1, PITPNA, PITPNM1, PITRM1,
PIWIL2, PJVK, PKD1, PKD1L2, PKD1P2, PKD1P6, PKDCC, PKHD1L1, PKIG, PKLR, PKM, PKMYT1, PKN2, PKN3, PKNOX2, PKNOX2-DT, PKP3, PKP4, PLA2G15, PLA2G4C, PLA2G4D, PLAGL2, PLAUR, PLBD2, PLCB3,
PLCB4, PLCG1, PLCG1-AS1, PLCH1, PLCXD2, PLD1, PLD2, PLD3, PLEC, PLEKHA5, PLEKHA7, PLEKHA8, PLEKHB1, PLEKHB2, PLEKHF2, PLEKHG2, PLEKHG4, PLEKHG5, PLEKHG6, PLEKHH1, PLEKHM1, PLEKHM1P1, PLEKHM2, PLEKHM3, PLG,
PLGRKT, PLIN2, PLIN3, PLIN5, PLK1, PLK3, PLK4, PLOD2, PLPP3, PLPP5, PLPP6, PLS3, PLSCR1, PLSCR4, PLXDC1, PLXNA2, PLXNB1, PLXNB3, PLXND1, PMEL, PMPCA, PMPCB, PMS1, PMS2, PMS2P3,
PNCK, PNISR, PNKD, PNP, PNPLA2, PNPLA3, PNPLA6, PNPLA8, PNPT1, PNRC1, PNRC1-DT, PNRC2, POC1A, POC5, PODXL2, POFUT1, POFUT2, POFUT3, POGK, POGLUT1, POLD1, POLD2, POLD3, POLD4, POLDIP2,
POLDIP3, POLE, POLE2, POLE3, POLG, POLG-DT, POLG2, POLH, POLI, POLM, POLN, POLQ, POLR1B, POLR1C, POLR1F, POLR1H, POLR1HASP, POLR2B, POLR2C, POLR2F, POLR2H, POLR2I, POLR2J, POLR2J3-UPK3BL2, POLR2J4,
POLR2K, POLR2L, POLR2M, POLR3A, POLR3B, POLR3C, POLR3E, POLR3G, POLR3GL, POLR3H, POM121, POMGNT1, POMK, POMP, POMT1, PON2, POP1, POP4, POP5, POR, POT1, POTEF, POU2AF1, POU2AF3, POU2F2,
POU4F1, POU6F2, POU6F2-AS1, PPA2, PPARA, PPARD, PPARG, PPARGC1A, PPAT, PPCDC, PPFIA1, PPFIA3, PPFIA4, PPFIBP1, PPFIBP2, PPHLN1, PPIA, PPIAP68, PPIC, PPID, PPIH, PPIL2, PPIL3, PPIL4, PPIP5K2,
PPL, PPM1B, PPM1D, PPM1F, PPM1G, PPM1H, PPM1J, PPM1N, PPOX, PPP1CA, PPP1CB, PPP1CC, PPP1R11, PPP1R12A, PPP1R12C, PPP1R15A, PPP1R15B, PPP1R16A, PPP1R2, PPP1R21, PPP1R37, PPP1R3B, PPP1R3C, PPP1R3D, PPP1R42,
PPP1R8, PPP1R9A, PPP1R9B, PPP2CA, PPP2CB, PPP2R1A, PPP2R1B, PPP2R2D, PPP2R5A, PPP2R5B, PPP3CB, PPP3CB-AS1, PPP3CC, PPP3R1, PPP4C, PPP4R2, PPP4R3A, PPP4R3B, PPP4R3B-DT, PPP4R4, PPP5C, PPP5D1P, PPP6R1, PPP6R3, PPRC1,
PPT1, PPT2, PPT2-EGFL8, PQBP1, PRADC1, PRAG1, PRANCR, PRC1, PRCP, PRDM10-DT, PRDM11, PRDM4, PRDM8, PRDX1, PRDX2, PRDX5, PRDX6, PRECSIT, PRELID2, PRELID3BP5, PREPL, PREX1, PRICKLE1, PRICKLE3, PRIM1,
PRIM2, PRIMPOL, PRKAA2, PRKAB1, PRKAB1-AS1, PRKAB2, PRKACA, PRKAG1, PRKAR2A-AS1, PRKCA, PRKCE, PRKCG, PRKCI, PRKCSH, PRKCZ, PRKD3, PRKD3-DT, PRKN, PRKRA, PRKRIP1, PRLHR, PRLR, PRMT2IP, PRMT5, PRMT5-DT,
PRMT7, PRO1804, PROC, PROCA1, PRODH2, PRORSD1P, PROS1, PROSER1, PROSER2-AS1, PROSER3, PROX1, PROX1-AS1, PROZ, PRP4K, PRPF18, PRPF19, PRPF3, PRPF38A, PRPF39-DT, PRPF4, PRPF40A, PRPF40B, PRPF6, PRPF8, PRPH,
PRPSAP1, PRPSAP2, PRR14, PRR14L, PRR15, PRR16, PRR3, PRR36, PRR5, PRR5-ARHGAP8, PRRC1, PRRC2C, PRRG2, PRRT1, PRRT1B, PRRT3-AS1, PRSS27, PRTG, PRUNE1, PRUNE2, PSAT1, PSCA, PSD, PSD3, PSD4,
PSEN1, PSIP1, PSMA1, PSMA3, PSMA3-AS1, PSMA4, PSMA6, PSMA7, PSMB1, PSMB3, PSMB4, PSMB5, PSMB6, PSMB7, PSMC1, PSMC2, PSMC3, PSMC4, PSMD10, PSMD11, PSMD12, PSMD14, PSMD14-DT, PSMD2, PSMD3,
PSMD6, PSMD7, PSMD7-DT, PSMD8, PSMD9, PSME1, PSME3, PSME3IP1, PSME4, PSMF1, PSMG1, PSMG2, PSMG3, PSMG3-AS1, PSMG4, PSORS1C1, PSPC1, PSPH, PSRC1, PSTK, PTBP1, PTBP2, PTBP3, PTCD1, PTCH1,
PTDSS1, PTDSS2, PTEN, PTGES2, PTGES2-DT, PTGES3, PTGR2, PTGR3, PTK2B, PTK6, PTK7, PTMA, PTMS, PTOV1, PTP4A1, PTP4A2, PTP4A3, PTPA, PTPN1, PTPN11, PTPN12, PTPN18, PTPN2, PTPN23, PTPN23-DT,
PTPN4, PTPRA, PTPRG, PTPRG-AS1, PTPRH, PTPRM, PTPRN, PTPRS, PTPRU, PTRH2, PTRHD1, PTTG1, PUF60, PUM1, PUM2, PUM3, PURA, PURB, PURPL, PUS1, PUS10, PUS3, PVRIG, PWP1, PWP2,
PXK, PXMP2, PXN, PXN-AS1, PXYLP1, PYCARD, PYCR1, PYCR2, PYGB, PYM1, PYROXD1, PYROXD2, PYURF, QARS1, QKI, QPCTL, QRSL1, QSOX1, QTGAL, R3HCC1, R3HDM2, R3HDM2-DT, R3HDML-AS1, RAB10, RAB11A,
RAB11FIP1, RAB11FIP3, RAB11FIP4, RAB11FIP5, RAB13, RAB14, RAB17, RAB17-DT, RAB18, RAB1A, RAB20, RAB21, RAB26, RAB27A, RAB2B, RAB31, RAB33B, RAB33B-AS1, RAB35, RAB37, RAB3C, RAB3D, RAB3GAP1, RAB3GAP2, RAB3IL1,
RAB3IP, RAB3IP-DT, RAB40C, RAB42, RAB4B, RAB5A, RAB5C, RAB5IF, RAB7A, RABAC1, RABEP1, RABEP2, RABEPK, RABGAP1, RABGGTA, RABGGTB, RABL2B, RABL3, RACK1, RAD1, RAD18, RAD21, RAD23A, RAD23B, RAD50,
RAD51AP1, RAD51B, RAD51C, RAD51D, RAD54L, RAD9A, RAD9B, RADIL, RAET1E-AS1, RAET1K, RAG1, RAI14, RALA, RALBP1, RALGAPA1, RALGAPA1P1, RALGAPA2, RALGDS, RALGPS1, RALY, RAMP1, RAN, RANBP1, RANBP10, RANBP3,
RANBP3-DT, RANBP6, RANBP9, RANGRF, RAP1B, RAP1GAP, RAP1GAP2, RAP1GDS1, RAP2A, RAP2B, RAP2C, RAP2C-AS1, RAPGEF1, RAPGEF3, RAPGEF5, RARA, RARG, RARRES2, RARS1, RARS2, RASA1, RASA2, RASGEF1B, RASGRF1, RASGRF2,
RASGRP2, RASIP1, RASL10B, RASSF1, RASSF1-AS1, RASSF4, RASSF7, RB1, RB1-DT, RBAK, RBAK-RBAKDN, RBBP4, RBBP5, RBBP6, RBBP9, RBCK1, RBFA, RBL1, RBM10, RBM12, RBM12B, RBM12B-DT, RBM15B, RBM17, RBM18,
RBM19, RBM23, RBM25, RBM26, RBM26-AS1, RBM28, RBM3, RBM33, RBM33-DT, RBM34, RBM38, RBM39, RBM4, RBM42, RBM45, RBM48, RBM4B, RBMS1, RBP4, RBPJ, RBPMS, RBSN, RC3H1, RC3H1-DT, RCAN1,
RCAN3, RCBTB2, RCC1, RCC2, RCC2-AS1, RCHY1, RCL1, RCN1, RCOR1, RCOR2, RCOR3, RDH10-AS1, RDH11, RDH14, RECQL, RECQL4, RECQL5, REEP5, REEP6, RELA, RELB, RELL1, REPIN1, REPS1, RER1,
RERE, RERG, RESF1, RESP18, RETREG2, RETREG3, RETSAT, REV1, REX1BD, REXO1, REXO2, REXO4, REXO5, RFC1, RFC2, RFC3, RFC4, RFC5, RFFL, RFNG, RFPL2, RFWD3, RFXANK, RGL2, RGMB,
RGMB-AS1, RGN, RGP1, RGPD8, RGS10, RGS12, RGS14, RGS3, RGS5, RGS6, RGS9, RHBDD1, RHBDD2, RHBDD3, RHBDF1, RHBDF2, RHBDL1, RHBG, RHEX, RHOB, RHOBTB2-AS1, RHOBTB3, RHOC, RHOD, RHOF,
RHOG, RHPN1, RHPN1-AS1, RIC8A, RICTOR, RIDA, RIF1, RIMOC1, RIN1, RING1, RINT1, RIOK1, RIOK2, RIOK3, RIOX1, RIPK4, RIPOR1, RIT1, RLF, RLIG1, RLIM, RMC1, RMDN1, RMDN2, RMDN3,
RMI1, RMI2, RMND1, RMND5A, RMND5B, RMP64, RMRP, RN7SK, RN7SKP114, RN7SKP130, RN7SKP175, RN7SKP92, RN7SL1, RN7SL2, RN7SL296P, RN7SL3, RN7SL346P, RN7SL525P, RN7SL657P, RN7SL736P, RN7SL832P, RNA5SP146, RNA5SP155, RNA5SP19, RNA5SP221,
RNA5SP237, RNA5SP283, RNA5SP60, RNASE11, RNASEH2A, RNASEH2B, RNASEH2C, RND1, RND2, RND3, RNF10, RNF103, RNF103-CHMP3, RNF11, RNF111, RNF113A, RNF114, RNF115, RNF121, RNF123, RNF128, RNF130, RNF138, RNF139, RNF139-DT
